Organism: Xenopus tropicalis
Source: Alliance of Genome Resources disease annotations
Evidence codes: IEA electronic annotation

Associated genes (2):
- abcc6 (ATP binding cassette subfamily C member 6): implicated via orthology, IEA based on ABCC6 (Hsa)
- enpp1 (ectonucleotide pyrophosphatase/phosphodiesterase 1): implicated via orthology, IEA based on ENPP1 (Hsa), Enpp1 (Mmu), enpp1 (Dre)

Disease: arterial calcification of infancy
A vascular disease that is characterized by generalized calcification of the arterial internal elastic lamina, leading to rupture of the lamina and occlusive changes in the tunica intima with stenosis and decreased elasticity of the vessel wall.
Identifier: DOID:0050644
Synonyms: GACI; generalized arterial calcification in infancy; generalized arterial calcification, of infancy; idiopathic infantile arterial calcification; IIAC; infantile arteriosclerosis
Parent terms: is a artery disease; is a Vascular Calcification
